Organism: Gallus gallus
Source: Gene Ontology annotations
Aspect: biological process
Evidence codes: IEA electronic annotation; ISA sequence alignment

Genes annotated directly (3):
- PMVK (phosphomevalonate kinase): involved in, IEA
- TGFBR2 (transforming growth factor beta receptor 2): involved in, ISA PMID:8167376
- ABCA2 (ATP binding cassette subfamily A member 2): involved in, IEA

Further genes annotated to more specific terms (7):
GPLD1, GPR155, LRP6, NFE2L1, OSBPL7, PTCH1, SMO

GO term: response to cholesterol
Any process that results in a change in state or activity of a cell or an organism (in terms of movement, secretion, enzyme production, gene expression, etc.) as a result of a cholesterol stimulus.
Identifier: GO:0070723
Parent terms: is a response to sterol; is a response to alcohol
Child terms with annotated genes: cellular response to cholesterol (7)
